Curated Gene Ontology annotations of one organism
Evidence codes: ISS sequence or structural similarity

host cell cytoplasm (cellular component, GO:0030430)
- L (RNA-directed RNA polymerase L): located in, ISS

GTPase activity (molecular function, GO:0003924)
- L: enables, ISS

Organism: Maize mosaic virus maize/USA/Reed/2005
